Set: GOBP_ERYTHROCYTE_HOMEOSTASIS
Species: Mus musculus
Database: MSigDB 2026.2.Mm, GO biological process
Description: erythrocyte homeostasis
Exact source: GO:0034101

Members (184):
Stat1, Ypel4, Ikzf1, Tspo2, Hif1a, Inhba, Slc25a40, Rac1, Rac2, Srf, Hcls1, Hspa1a, Stat5b, Mafb, Sp1, Axl, Flvcr1, Hbb-bh1, Med1, Sfxn1, Ldb1, Blvrb, Hbq1b, Adgrf5, Trim58,
Gata2, Mir451a, Mb, Adgrf4, Isg15, Hba-x, Rps24, Ercc2, Gm15915, Cdk5rap3, Hspa9, G6pdx, Myb, Zbtb7a, Maea, Gfi1b, P4htm, Ahsp, Zfp36, Prkdc, Jmjd6, Bpgm, Rps6, Rps14, Mfhas1,
Hmox1, Sh2b3, Spi1, Epo, Ncor1, Scnn1b, Jak2, Cdk6, Acvr2a, Hbb-y, Ptpn2, Kcnq1, Heatr3, Gata1, Adar, Dnase2a, Atp5if1, Sox6, Senp1, Setd1a, Thra, Mpig6b, Rbfox2, Bmp4, Casp3,
Lyar, Plek2, Kdm1a, Tal1, Smarca4, Dmtn, Inpp5d, Hoxb6, Hbb-bs, Hspa1b, Prmt1, Cited2, Exoc6, Ank1, Acin1, Hbq1a, Epas1, Etv2, Tmod3, Brd1, Stat5a, Glul, Kit, Id2, Slc11a2,
Racgap1, Vegfa, Smim1, Smap1, Bbs4, Stat3, Slc25a5, Chmp5, B2m, Cd24a, Hba-a1, Hdac6, Bcl6, Hemgn, Tcea1, Fam210b, Smad5, Ampd3, Fech, Mir122, Cdan1, Trim10, Hoxa5, Vps13a, Pknox1,
Foxo3, Kat7, Nfe2l1, Pla2g10, Slc1a5, Acvr1b, Rhag, L3mbtl3, Tgfbr3, Slc25a38, Hnrnpu, Hmgb2, Kmt2e, Alas2, Rcor1, Selenow, Mir144, Zfp36l1, Ehbp1l1, Add1, Rps17, Klf1, Gpi1, Prdx1, Uba5,
Mir451b, Mapk14, Rhd, G6pd2, Ireb2, Plcb1, Bloodlinc, Rb1, Zfpm1, Arid4a, Dyrk3, Lyn, Tmem14c, Nckap1l, Cdin1, Klf2, Klf13, Slc4a1, Bap1, Lmo2, Ufl1, Hmga1, Ankrd54, Cebpg, Ets1,
Nemp1, Gata3, Mir125a, Bbip1, Abcb10, Hscb, Diaph3, Sp3, Rps19
